Organism: Gallus gallus
Source: Gene Ontology annotations
Aspect: cellular component
Evidence codes: IEA electronic annotation

Genes annotated directly (2):
- POLG (DNA polymerase gamma, catalytic subunit): is active in, IEA
- TWNK (twinkle mtDNA helicase): is active in, IEA

GO term: mitochondrial chromosome
A chromosome found in the mitochondrion of a eukaryotic cell.
Identifier: GO:0000262
Parent terms: is a chromosome; part of mitochondrial nucleoid
